Organism: Homo sapiens
Source: CellMarker 2.0
Tissue: Brain
Condition: normal

Marker genes (2):
- NAV2 (neuron navigator 2): experiment (PMID 32460837)
- GFAP (glial fibrillary acidic protein): experiment (PMID 32460837); review (PMID 31283899)

Cell type: Fibrous astrocyte, Brain
Papers: The Emerging Nature of Astrocyte Diversity. Annual review of neuroscience 2019 (PMID 31283899) | Identification of amygdala-expressed genes associated with autism spectrum disorder. Molecular autism 2020 (PMID 32460837)
